# 46,XY gonadal dysgenesis with minifascicular neuropathy

Organism: Rattus norvegicus
Source: Alliance of Genome Resources disease annotations
Evidence codes: IEA electronic annotation

A gonadal dysgenesis that characterized by minifascicular neuropathy and that has material basis in mutation in the desert hedgehog gene (DHH).

Associated genes (1):
- Dhh (desert hedgehog signaling molecule): implicated via orthology, IEA based on DHH (Hsa)

Identifier: DOID:0051055
Synonyms: 46,XY Partial Gonadal Dysgenesis, with Minifascicular Neuropathy; GDMN
Parent terms: is a polyneuropathy; is a 46,XY complete gonadal dysgenesis
